Pathway: ATF-2 transcription factor network
Species: Mus musculus
Database: NCI-Nature Pathway Interaction Database, Enrichment Map gene sets
Note: members projected from human orthologs

Genes (58):
- Ccna2 (cyclin A2)
- Ppargc1a (peroxisome proliferative activated receptor, gamma, coactivator 1 alpha)
- Jun (Jun proto-oncogene, AP-1 transcription factor subunit)
- Dusp5 (dual specificity phosphatase 5)
- Socs3 (suppressor of cytokine signaling 3)
- Col24a1 (collagen, type XXIV, alpha 1)
- Nos2 (nitric oxide synthase 2, inducible)
- Mapk11 (mitogen-activated protein kinase 11)
- Th (tyrosine hydroxylase)
- Kat5 (K(lysine) acetyltransferase 5)
- Cdk4 (cyclin dependent kinase 4)
- Ep300 (E1A binding protein p300)
- Ruvbl2 (RuvB-like AAA ATPase 2)
- Ccnd1 (cyclin D1)
- Pou2f1 (POU domain, class 2, transcription factor 1)
- Sele (selectin, endothelial cell)
- Hes1 (hes family bHLH transcription factor 1)
- Brca1 (breast cancer 1, early onset)
- Serpinb5 (serine (or cysteine) peptidase inhibitor, clade B, member 5)
- Ddit3 (DNA-damage inducible transcript 3)
- Creb1 (cAMP responsive element binding protein 1)
- Hrk (harakiri, BCL2 interacting protein (contains only BH3 domain))
- Mapk1 (mitogen-activated protein kinase 1)
- Ache (acetylcholinesterase)
- Atf3 (activating transcription factor 3)
- Arg1 (arginase, liver)
- Plau (plasminogen activator, urokinase)
- Macroh2a1 (macroH2A.1 histone)
- Junb (jun B proto-oncogene, AP-1 transcription factor subunit)
- Mapk8 (mitogen-activated protein kinase 8)
- Tgfb2 (transforming growth factor, beta 2)
- Jund (jun D proto-oncogene, AP-1 transcription factor subunit)
- Pdgfra (platelet derived growth factor receptor, alpha polypeptide)
- Nf1 (neurofibromin 1)
- Mapk3 (mitogen-activated protein kinase 3)
- Cul3 (cullin 3)
- Dusp10 (dual specificity phosphatase 10)
- Mapk9 (mitogen-activated protein kinase 9)
- Ifng (interferon gamma)
- Fos (Fos proto-oncogene, AP-1 transcription factor subunit)
- Il6 (interleukin 6)
- Gadd45a (growth arrest and DNA-damage-inducible 45 alpha)
- Mapk14 (mitogen-activated protein kinase 14)
- Bcl2l1 (BCL2-like 1)
- Mmp2 (matrix metallopeptidase 2)
- Jdp2 (Jun dimerization protein 2)
- Dusp8 (dual specificity phosphatase 8)
- Hbb-bh1 (hemoglobin Z, beta-like embryonic chain)
- Il23a (interleukin 23, alpha subunit p19)
- Prkca (protein kinase C, alpha)
- Dusp1 (dual specificity phosphatase 1)
- Esr1 (estrogen receptor 1 (alpha))
- Rb1 (RB transcriptional corepressor 1)
- Ins2 (insulin II)
- Csrp2 (cysteine and glycine-rich protein 2)
- Atf2 (activating transcription factor 2)
- Bcl2 (B cell leukemia/lymphoma 2)
- Cbfb (core binding factor beta)
